MSANTD3 (Myb/SANT DNA binding domain containing 3)
Homo sapiens, ChEA3 tissue library, ovary

Content: genes co-expressed with the factor in samples of this tissue

Co-expressed genes (300):
RGS20, TNFRSF10D, RRAS2, REXO2, GSTO1, PLAU, CCNH, DLC1, WSB2, IKBIP, BUB3, BMAL2, NT5E, PLEK2, SLC20A1, GNG11, PSMD2, BCAR3, FRMD6, FOXL1, NCEH1, MB21D2, UTP15, PSMB7, PRDX1,
MGLL, LGALS1, PLK2, SH2D5, CTB-60B18.15, MAPKAP1, GPR176, GBE1, PKIA, E2F7, TARS1, RP11-270F18.2, VDAC1, ATP1B3, BATF3, ZNF367, RAB3B, TBC1D2, VIM, AXL, TNFRSF10B, PGM2, SSR3, ELL2, S100A16,
CAPN2, PSMA1, GNG10, MICAL2, CMPK1, GLRX3, CDC123, CTD-2372A4.1, TCP1, NUDT5, CDV3, BTBD10, YOD1, RAN, UGCG, CCDC43, TALDO1, CAP1, SETD9, PNP, ACTRT3, TXN, ECSCR, ASPH, CYCSP40,
GTF2H1, SBDS, ARPC2, CGB8, PVR, C10orf55, HDGFP1, CCT2, POLR3G, TNFAIP1, BCCIP, SCHIP1, EIF2S2, RP11-453E17.3, DPY19L1, KARS1, MSN, RP11-673C5.1, PSMD1, AC011043.1, CDCA4, UQCRBP2, EBNA1BP2, BAG2, SMURF2,
SNAPC1, RPL22L1, NPM1, FEZ2, RP11-1070A24.1, RP11-55J15.2, ITGA6, AL022067.1, LYARP1, G0S2, TUBA1C, PALM2AKAP2, RP11-479I16.2, SMS, RRM2B, ZNF602P, AC021106.1, BDNF, PFN1P3, TMEM171, ULBP2, CTNNAL1, ANXA7, PDSS1, GPR151,
RP11-677M14.6, SLC35D2, LA16C-13E4.3, CENPN, PEX3, CHAC2, CDC42EP2, IL1A, AEN, ATP6V1H, CLIC1, DNAJC25, RP13-122B23.9, MTRF1L, CGB3, RP11-564C24.1, C8orf58, RP1-39G22.4, RARS1, ANXA2, TGM2, SNX3, CD59, YARS2, SNX18P26,
ITGB1, RP13-685P2.7, C6orf58, CCT4, ANXA5, MAPKAPK3, RAB32, SF3A3, TAF9, ELOVL1, RP3-468K18.6, RP11-745A24.1, GNG12, DLG1, RAP1GDS1, SNRPCP19, DDX21, POP1, TUBA1B, NUDT13, OLA1, SLC35G2, RGS10, RP11-1017G21.3, STK17A,
PSMC1, AC109631.1, DUSP3, SUSD5, RP1-199J3.5, FGF2, METAP2, LAMB3, FTLP8, TKT, RP11-119H12.4, TNFSF9, HEXB, STRAP, UAP1, BNIP1, CTB-60B18.6, RP11-170N16.2, NEMP2, NLN, CTB-60B18.10, RPS12P31, JPT2, CAVIN1, SLC35G1,
UCHL3, LACTB, HBS1L, PDCD2, CSTF2, TFB1M, LDHAL6B, ETF1, PDE6D, TOE1, SAE1, WRAP53, BNIP3P4, FJX1, UBA6, ULBP3, BZW1, B3GLCT, MTCH2, HSPA8, WNT5B, DNAJC25-GNG10, PFDN1, NQO1, TDP1,
TNFRSF12A, RP11-381E24.4, GAPDH, EVA1A, BLZF2P, AGPS, IARS1, RP11-541M12.3, SENP3-EIF4A1, SLC71A2, RPL23AP64, XRCC4, PSMD14, CCT7, C12orf75, HABP4, ELK3, CCT5, RHOC, TMSB10, RP11-466G12.2, DNAJC8, RPSAP13, KATNBL1P3, TIPARP,
SUPT4H1P1, CATSPER1, BZW1P2, PCNPP3, SACS, PSMC3, TTC4, ORMDL1, LDHA, MRPL35P3, PSMB1, CDC25A, IGFBP6, TPM3, RP11-810D13.1, AFAP1L1, BIRC2, NUTF2, TIMM23, CLMP, GLIPR1, RP11-561B11.2, KIF2C, DSTNP1, RP11-545J16.1,
AP2S1, RPF2, COMMD8, MRPL49P2, KRTAP4-16, PSMB3, EMP3, EEF1A1, FCF1P2, C7orf25, SRPK1, SET, GNB4, SEMA7A, NFU1P2, STAC, CNRIP1, PGAM1, TIE1, RP4-803A2.2, BAX, TIMCC, DENR, YBX1, CCNB1
